Organism: Caenorhabditis elegans
Source: WormEnrichr library Gene Interaction Hubs BioGRID 2018
Set type: interaction partners of the named gene

Genes (16):
- bar-1 (Beta-catenin/armadillo-related protein 1)
- daf-2 (Insulin-like receptor subunit beta;Protein kinase domain-containing protein;receptor protein-tyrosine kinase)
- egl-15 (Myoblast growth factor receptor egl-15;receptor protein-tyrosine kinase)
- gfl-1 (YEATS domain-containing protein)
- glp-1 (glp-1/Notch intracellular domain)
- let-60 (Ras protein let-60)
- let-756 (Protein let-756)
- mes-3 (Polycomb protein mes-3)
- mes-4 (Histone-lysine N-methyltransferase mes-4)
- mes-6 (Polycomb protein mes-6)
- mut-7 (Exonuclease mut-7)
- rde-1 (Piwi domain-containing protein)
- sem-5 (Sex muscle abnormal protein 5)
- sma-6 (Serine/threonine-protein kinase receptor sma-6)
- sos-1 (Son of sevenless homolog)
- zfp-1 (Zinc finger protein zfp-1)

Gene list: hmp-2
